# TBX5 21415370 CHIPSEQ HL1 MOUSE

Organism: Mus musculus (genes given as human orthologs)
Source: ChEA3, literature ChIP-seq library
Content: genes bound by the factor in one published ChIP-seq study

Putative targets (1762):
TRAP1, CBY1, PPP1CA, FLRT2, PPP2R5D, MAP2K3, CYS1, PRRT3, QRSL1, VSNL1, CYP20A1, USE1, TMED1, ARID5B, TTC13, ME2, PABPN1, AP4B1, TSC22D4, IDH3A, ATF3, PDSS1, ECHS1, USP8, SLC25A32,
HNRNPUL1, GTF3C2, EGR4, CRACR2B, AFAP1, HERC5, ELOVL1, RAB4B, NRCAM, SLC13A2, TXNDC12, NEDD1, LIN52, CAPN15, KCNH2, BLOC1S5, VPS25, ARAP1, PELO, ATP5PO, TXLNB, PEX3, KHSRP, CAVIN1, ZMYND12,
EIF2B4, DDX55, TNFRSF13B, PPP1R1B, SPIRE2, SDHA, STK4, FCHO1, NABP1, CPSF4, ZNF276, IK, OSBPL7, CAPZA2, RNH1, GNL3, CCDC71, ATPAF2, EIPR1, RCBTB1, PFKP, COPS4, COPG1, AACS, CHUK,
MOCS2, RASSF2, KCTD10, TFDP1, PMS2, CNIH1, ESPNL, SLC40A1, TULP3, APAF1, NCOA3, HHAT, DYRK3, SCAF4, XPO6, LTBR, DMTF1, SLC24A2, ITGA2B, CENPQ, YIF1A, HARS1, PCYT2, SAMD4A, DPAGT1,
CEP41, XPOT, CHIC2, CNIH4, MUS81, CAMTA2, TAPBP, SRP19, MOGAT1, TNFRSF19, ITGAV, CDR2, COQ2, SLC68A1, NUP214, KDM3A, B4GALT7, RARA, ACAD8, FN3K, RPA2, ACER2, SETD6, FBXL13, CAPN2,
CASZ1, MED25, RPS17, TMEM169, TPRKB, CHD9, GPAA1, LGR4, MAN2B2, USP46, PODXL, MCOLN1, MALL, TIMM44, ARIH2, PHF7, UQCRQ, SPAG4, CLDND1, TTC32, NUF2, PDE4A, MTOR, GIGYF2, IL17RB,
TMC6, GTF3C6, GRID2IP, TNFAIP1, AZI2, CTSZ, IFIT2, ANTXR2, CTCF, MRPS33, KLF11, GIPC1, SMG5, WSB2, NDC1, DROSHA, ZC3H8, ANKRD12, SFT2D2, CBX7, KCNE1, SIRT6, SLC41A3, UCP2, NR3C1,
COX6B2, CDK6, PRDM5, HOMER3, AMPD2, PRIMPOL, PACS1, RARB, RIPK2, AOPEP, SMOC1, FNBP1, PRSS35, BOLA3, PRND, TAF2, PREB, SSH3, JDP2, FURIN, ANKRD40, ERBB2, RAP2A, ABCD4, WIZ,
CD72, LIAS, CEP350, STAMBP, KIFAP3, HINT3, OTUB2, GRWD1, DST, ASB6, DNAJB12, H2AZ2, PARP2, VPS37D, YARS2, AKT1, DUT, MAFF, MGP, TNPO1, ATP6V0A2, MED31, PPIF, PTCD2, ISL2,
ATRNL1, VKORC1L1, TAF1C, STAM, WDR41, RND1, SLC39A1, PCSK7, TBPL1, INTS1, SGPP1, MRPL43, ABLIM1, CDV3, ALDH1B1, EID3, LRRC8B, PHYH, PRMT3, STYXL1, TRIAP1, POLB, AGK, MRAS, PGGHG,
NSUN2, PAQR3, USP4, GBP3, TBC1D1, NUB1, MED16, SLC6A4, GOLGA3, OSMR, LARP1B, CANT1, E2F6, NCOA2, PTK2, SEC11C, AARS2, TTC9C, TNFRSF12A, MDM4, RNASE4, DLG1, AP1M2, TRRAP, PTPRS,
PGM3, ZBTB9, SAXO6, UGGT1, COMMD7, GPSM2, FPGS, GOT2, MFN2, TMPO, DERL3, PARN, SEC14L3, CCRL2, PCNX1, MYL9, PLXNB1, GMFB, NUP153, NOLC1, STARD4, LIPE, STX2, ADAMTS15, DNM3,
TRIM17, PACRG, MST1R, TRAF6, ADGRA3, ADORA2A, TAF8, NGFR, BCL9L, HYAL2, MLLT3, HDAC2, PI4KA, PIGC, ST14, GNB4, GALK2, MED1, KLC2, TSPO, ALDH2, CPSF2, NPRL2, FRMD4A, FMNL2,
PIGG, AGFG2, RXRB, NUDT8, DES, PLEKHA4, ZFYVE16, AP1B1, SLC25A37, LARP7, BLM, PTPRN2, CYLD, SLC2A6, SLC44A5, PFDN5, C1QL3, ABCF1, CLN5, CMTM4, WDR24, PIGZ, DONSON, MBTD1, PSMD6,
OPRD1, HCN1, TRMT2A, KIFC1, XRCC5, AP1M1, P4HB, TUBA8, HES5, MTERF4, GAS2, EIF2AK1, LACTB2, GALNT4, MCC, PUM2, IMPACT, GTF2E1, DLGAP4, BIVM, TM9SF3, PON2, CACNA1I, F10, TSGA10,
WDR73, FAM174A, EIF4ENIF1, CRTC3, MAN1C1, PRDX6, PLEKHG1, NFE2L1, TRIM56, PITRM1, AQP11, ETV3, ANKRD13A, GPN1, EIF4EBP1, IFT54, TUBGCP5, PODNL1, TLE5, PCGF5, PPID, POLA2, DNAJA4, YWHAG, LMO7,
MTHFSD, HEY2, EIF3J, FBXO10, CCND3, SCLT1, TUSC3, ITPK1, ECE2, SLC37A3, APMAP, NABP2, KATNA1, KDM2B, TPCN2, SORD, NAMPT, CLIP3, FSTL3, RBX1, RHOC, PLRG1, SCAMP3, BPGM, FRMD6,
FARS2, TAL2, NIPA1, TSSC4, PSMB10, EML1, ACOT7, RIC8B, PPP1R14A, ESPL1, SEMA4B, PAIP1, KYAT3, SLC50A1, DTX3L, GDE1, ADRA2A, P2RX5, PLEKHA3, PLCL1, ALS2CL, EPB41L2, VPS28, TMEM50A, RPL18,
BRI3, FASTK, MDC1, NAGK, CDC42EP1, ARHGAP11A, LITAF, SIL1, BANP, CPT1A, ECD, DPF1, ATP13A2, EXTL2, TPK1, NPL, OAZ2, SRSF9, ZDHHC4, PDIA5, SNAI3, TOMM22, LRRC27, RFESD, ZKSCAN3,
USP38, RPL3L, LYRM1, SNRPA1, ALAD, TADA2A, SOX6, SLC20A1, NIPSNAP2, SEC22A, ECT2, RBM43, MICALL2, OAZ1, JAK3, VPS18, NDRG2, PAPOLB, ENAH, UBAP2L, SYPL1, SLF1, ANO6, FOXN3, RYR2,
MFHAS1, MYO5B, METTL15, TMED5, LMO4, FGF3, PSME4, SNX4, COX18, SERTAD4, SKIC8, LARP4, MYSM1, LPIN1, FILIP1, GRIK3, AGL, AARSD1, TACC3, EZH2, PSMF1, ALDH1A3, PDZD8, ALKBH5, CLPTM1,
BTG1, ATP5F1C, DUSP7, UTP4, SOD2, NOTCH1, MAPK9, XPO1, WRAP53, ANKRD37, UBE2M, NSL1, UBXN7, B4GALNT2, SLC25A30, ANKRD55, PMEPA1, EME2, THBS4, EXOC3, GJA4, RTN4RL1, OSTF1, NEDD4, FBXL8,
ADSL, RTN4, ANAPC5, SOCS7, PALM2AKAP2, WASL, ROGDI, HTRA2, PPARA, PKIA, PRPSAP2, MYBBP1A, ANXA2, IPO11, MAPK3, TMEM107, NME4, TMEM151A, SYT15, CAPN5, DOT1L, DCTN6, RIMS4, RHBDF2, DDI2,
VPS4B, ADPRHL1, XPO7, IPO4, UBE2D3, WRNIP1, MIER3, GFRA3, CENPP, CELF1, SH3GLB2, LRBA, OGDH, APBB3, CMBL, PAQR4, TXNRD1, PITPNC1, SCG5, CCN5, LYPLA1, BBS9, TAOK3, STAU1, E2F4,
TCF4, ARF1, PPM1E, RAB14, JTB, MRPL1, ABAT, BAG6, RSAD1, ABHD6, ROCK1, RSU1, ARL2BP, THEM4, ZCCHC9, TCTN1, SSX2IP, PIAS2, HSDL2, TPST1, CHRND, MICU1, TAX1BP3, ZSCAN22, FBXO22,
NLRX1, ENTPD3, TMEM70, IL20RA, PNPLA1, EIF2B1, GHR, GGPS1, POPDC2, DAPP1, AQP3, MEF2C, MEF2B, VRK1, ABI2, ARHGAP24, MGRN1, DLK2, RTKN, MTMR9, AFF4, PITPNM2, SRPK1, ORMDL1, GUSB,
CKS1B, OXCT1, LHX2, DISP2, MPDZ, SH3BGRL2, AGAP3, EIF4B, U2AF1, MTHFD2, SLC27A1, HABP4, URM1, SLC17A5, DHRS13, PPP1R2, RIN1, UBXN6, EDNRA, ANAPC13, ERCC2, ZMYND8, RPN1, AHNAK, STAU2,
KALRN, RAD51D, TUT7, FERMT2, PSMB7, BAK1, PLEC, SLC25A26, ATAD2, ARHGAP8, YRDC, MAP3K12, AK3, TTL, HSP90B1, ITGB1BP1, PEX11B, MRPL52, CPLX3, KTN1, IL6, DDX23, DTYMK, NFKBIL1, PTRH2,
ABHD12, HMOX1, HERC1, ATXN3, VPS33B, TSPAN33, HAS3, SLC26A9, DCBLD2, TACC1, NDST1, MYL7, HIGD2A, STK31, ETS1, TEX14, PALS1, METTL4, ST6GALNAC4, CRYZL1, ARPC5L, GDF1, WBP11, GPSM1, LIMD2,
ESRP2, STAMBPL1, EHMT2, GABPB2, USP32, PSMD4, FGF9, POLR1E, TLR5, CHST12, IGHMBP2, HELLS, ATP6V1B2, PTP4A1, GGNBP2, DAAM2, OLFM1, REEP2, EXOSC4, SLC37A2, TRAPPC2L, RPL22L1, HIRA, CD81, SLTM,
HERC2, RNASEH1, IMPDH2, PLAAT1, GCHFR, MMS19, PLEKHG6, ARRDC4, CC2D1B, SLC19A2, PEDS1, RREB1, SSH1, SUDS3, ABL1, STRN4, ANKRD46, FCSK, RIPK1, GLUD1, HOOK2, POLR3G, MEN1, CTBS, SIAE,
ELOA, ZMAT2, BMPER, SCMH1, AXIN2, CCNJL, ACOX3, CPT1C, ITGB3, CAMK1, HSP90AB1, CREG1, KDM4C, GLIS1, RCAN2, MAP3K4, GABPB1, NRP2, ZDHHC14, FOXK1, NKX2-5, PPHLN1, IFI35, GALE, CCDC69,
TRIM35, MAN1B1, DAD1, SCAF8, RTN2, CNOT10, KCNJ5, SF3B2, ODAD4, SUGT1, FRRS1, DHDDS, DSTN, ANGEL1, OTOF, KIF21B, SUMO3, COBLL1, CEBPG, SNX24, GALNT2, ELOB, VSX1, ADAM9, GMIP,
UBB, KIF9, NR3C2, CDC42SE1, ACBD4, ALG6, RBM38, NXT1, TEAD2, EEA1, PLCB3, LRRK2, TRAF3, PNKD, ING3, PEX19, RAB37, LDB1, PVALB, BCAS3, SEMA6C, EPS15L1, ZFP91, MPHOSPH8, PODN,
KPNA6, IPPK, SLC31A2, PPP1CB, RAF1, SLC29A1, CPM, RRAGC, NRN1L, SLC25A16, COMTD1, CCT7, SLC35E3, DHRS9, SMPD3, CLASP1, CAV1, TMEM120B, SART1, SPAG5, MDN1, SSBP3, DEPDC5, ACTR2, THAP7,
HELT, RPL23, KCNK3, SRBD1, PLEKHG5, PSMB4, IRF8, AK2, DGUOK, GK5, THOP1, TLE6, SLC35B3, ST3GAL2, CLDN12, NUP88, DIMT1, LRRC58, CNOT7, ASH2L, SMG6, PARD6G, SCRN3, ATXN7L1, TMEM45B,
RFT1, STARD3NL, DDX54, RBM34, ENO2, HNRNPU, FGF22, SLC35D2, PRPF4, SARS1, TIMM8B, SEC11A, THRAP3, MATN2, SSNA1, LIF, DOCK6, ACVR1B, GAMT, FRAT2, MRPL17, CTSD, LDHA, PFKFB2, ZDHHC3,
SCYL1, TAF6, LIG4, ELF5, PRSS21, CCDC126, IFT140, SRPRA, ATG16L1, TMEM132A, TCEA1, SLC7A6OS, FOXO3, SNAI2, FGF8, ASCC2, IL17RD, DYNC2I2, ABHD10, SEC13, BTG2, ZCCHC14, CDC6, ANGEL2, ELP2,
MPC2, PSRC1, F3, TXNDC11, PHKG1, RUNX1T1, KDM7A, GATD1, POLD4, ADH5, TRIM25, ANKRD13D, NFRKB, CCNL2, AAK1, HDHD2, SLC22A5, EXOSC9, XRCC6, UHRF2, KLHL31, CPEB4, CLIC4, NET1, FBXW5,
MAN2A2, RBM19, ARL5A, CHTF18, NBL1, RSPO4, MCFD2, LRRC10, UBE4A, TRIM68, TIMM17A, MXD1, CADM1, CERS5, EFNA3, NELFE, HUNK, PIGO, ERAL1, TTC21B, MLLT10, BYSL, PLAAT3, SFXN1, TSKU,
EIF5A2, TIMM50, PIGV, ARHGAP33, DDOST, PLA2G2E, CCDC142, STARD13, TMEM121, NSUN5, LMBRD2, SARAF, CERS2, POLR2I, SMC6, PXYLP1, CDC42, LONP2, NSRP1, CHCHD1, PSMD5, FKBP8, FOXM1, REXO2, BAG2,
TXNRD2, TIPE2, AFG1L, GPR3, MCM3AP, ABHD2, PRPSAP1, CAPN12, PREPL, ATP13A4, SAMD14, SMPD2, TRIM39, ZC3H10, PUF60, TXNL1, TMEM101, TMEM179, RCOR2, TTC3, AFMID, RAB12, ICE2, SACM1L, BORCS5,
DBF4, RGL2, SCO1, SLC13A3, KRT79, RBM8A, FLOT2, PRKCE, B3GNT2, PHIP, ASPSCR1, LMOD2, ACTRT3, HCRTR1, CDC34, WBP1, MYO1D, ATP6V1E2, DEF8, CRTC1, WNT2, DTL, RPL28, MAP3K3, POLR2A,
ACVR2B, SCYL3, DUSP19, DNAJC9, GDPD5, SNRPD1, DYNC2I1, DDX1, SLC60A1, METTL8, SPECC1, EIF4G2, LLGL1, PRPF18, MITD1, DNAJB9, TMTC4, ANKEF1, AK7, GHITM, FGD5, TMEM134, PSPH, SNRPD3, FBXO38,
MNAT1, CITED2, CDKN1B, VPS52, SH3GL1, NLK, KLF13, CS, SEMA6A, BUD23, FKBP9, MAPK8, LIG3, CTSH, BAIAP2, PDK2, GDPD1, EDN1, MAPDA, CADM4, HPS1, ARHGEF1, NSG2, TFDP2, REXO4,
TGFBI, IP6K2, NEURL2, PAQR6, SDC1, YIPF5, TEX12, ARVCF, GNB2, RASL11A, UBR4, CROT, SOCS2, SDK1, RECK, DAZL, NECAB1, SUFU, FZR1, OTUD7B, KRTCAP2, CYGB, FASN, ARHGAP22, CUX2,
CDCA7, NTF4, WWOX, AXL, GLCCI1, AK5, ITPA, PHAX, DIO1, HACD4, CCNO, PKD1, TTLL12, FZD6, LTA4H, SPTLC1, CLCN6, GRAMD1A, UBE2E1, ILKAP, TANGO6, SMC3, DNA2, ACTC1, BRPF3,
NFYB, VPS26B, BST2, ETF1, CRTC2, STARD6, CSTF2T, MEGF9, TBC1D22A, BMP2K, CAB39L, ASAP1, SEMA3B, TSPAN13, MTIF2, BNIP2, TAMALIN, MAPK8IP3, FNDC3B, CDC26, THRA, CHEK2, GOPC, GGT7, KLHL12,
DGCR8, NLN, ETAA1, ILK, PIAS3, CACNB1, BICD1, GMCL1, USP2, TJAP1, SAAL1, KLHDC8B, RALY, CWC15, DICER1, ABCF3, NEK8, ABCB9, GAA, SFMBT1, AK1, POLDIP3, ACTN2, RHOBTB2, BCL2,
CASD1, PXK, FAF2, MEF2D, PPM1B, A4GALT, FKBP4, BMP8A, IFRD2, API5, TRIB3, MIEF2, TRPC4AP, SMYD1, CIC, PCP4L1, RAB13, DHDH, OSGEPL1, IARS1, PAPSS1, GSN, TMEM126A, LAMB2, GTF2F2,
NXPH4, GCC2, TSPAN15, BIRC5, PALMD, RPS12, AXIN1, SLC36A4, ATP6V0C, PPIA, TOB1, NDUFA11, STIL, NDUFS3, ATP5PF, SPIDR, EIF2B3, NDUFB6, ADD3, TOP3B, SULT4A1, TSPAN4, CALR, ACP6, MON1B,
ARHGAP31, PCNX3, SUGCT, SRC, TBC1D10A, CHMP6, TAB1, FSD1L, CYB561A3, BRD2, AGPAT2, TTC1, CEP97, ZFP36, SIPA1L1, GATB, MRPL28, ZBTB48, CLTB, RPL41, RSRC1, PMVK, DPH3, CEND1, MORC3,
VAMP5, FA2H, UBE2K, VAMP2, NOMO1, SLC2A4, NKTR, REPIN1, ESRRG, COLEC12, NRBF2, KLHL2, ARHGAP19, SNX5, CCNG2, STX18, DCTN2, IER3IP1, NUP93, INPP5B, WNT9B, TMEM135, TIRAP, SPART, ZFAND4,
SNX33, SNAPC1, KNTC1, ICMT, TMEM167A, RAVER1, TM7SF2, KLC3, PSMA5, TTC19, SH2B3, COL18A1, DDX52, DHX40, MTA2, DRAM2, CRABP1, IFT88, ANKRD33, TIPRL, ICAM1, ARFIP1, EDEM2, INTS3, TXNL4A,
NAE1, GABARAPL2, MRPL13, PNMT, NEK9, PLEKHB2, LRP8, DHRS4, MTMR10, FKBP11, TCP11L1, PCGF1, ARL6IP5, TBP, ZZZ3, DYNLRB1, KDELR3, FBXL2, MAPK14, DIS3, YJU2, HDDC3, SCFD2, RNF40, ZDHHC8,
CRYAB, PRPF6, AGPS, TMEM50B, LCOR, MTX2, DDX17, LYAR, GATM, FUT8, NCS1, SESN3, ZBTB7A, ARSG, GSPT1, WDFY1, AKT2, SRSF7, S100A1, ARFGEF2, BOP1, GPX7, TTLL13, DENND1B, POLR2J,
PHLDB3, AZIN2, SRRM1, MAP4K5, AATF, STK36, TUT1, NPLOC4, ACTB, INPP5A, FBN2, SPECC1L, SLC67A2, GINS3, MAST1, SLC66A1, SMAP2, MALT1, COMMD5, SCT, SPINT2, CDNF, RHPN2, MSL2, RNF125,
ATG12, SLC12A4, NFYC, SAP30, LCORL, SNX11, STX8, MINK1, MIX23, TCEA3, UBAP2, PSIP1, SLC16A10, HM13, ERCC5, ATG2A, UEVLD, PPIC, CHMP4B, NDUFC1, EIF4EBP2, PPM1H, FBXO43, TBC1D19, EIF2B5,
ARHGEF10, DDX21, FBXL20, ADPGK, CSNK1E, VARS2, TREM2, NUDCD1, TMEM128, MKRN2, SLC25A22, HS6ST1, ATG16L2, SMC2, RAB24, ORMDL3, ARMC5, APPL2, PHF20L1, IRF2BP1, SYVN1, EIF2AK2, ARPC3, SNAPIN, YIPF3,
TMBIM4, CCNDBP1, PSEN1, CACNA2D3, PARD6A, LRFN4, NDUFAF2, HMCN2, DGCR6, CXCL1, BUD31, HEATR5B, SGMS1, GFOD2, BICDL2, ACTR3B, ZHX3, JOSD2, SLC46A3, TRNAU1AP, LAMTOR2, MIER1, HS3ST3B1, LTO1, PPIL4,
ERN1, AAMP, EIF2AK3, BDH1, GART, PFAS, TOE1, PSME2, PER3, NMRAL1, HSD17B14, P4HA3, RAPGEF4, NBR1, STAT3, SBDS, PPM1D, RAP1B, RMND5B, ANAPC4, GFM1, ABCC10, PIP4K2C, BRD9, GMNN,
IFT74, ATF4, PSKH1, PON3, WDR54, MMP11, EPHX3, CFAP263, PPP2R2D, ASIC4, PIK3R1, PPM1G, AGBL2, DDX5, TPP2, MOSMO, EXTL3, STIMATE, CYP26B1, PSMD8, GPR155, SLC35B2, IGDCC4, ARID3B, CHAF1A,
LAMTOR3, DTWD1, PSMD11, PPP1R14B, NGRN, KISS1R, PPARD, SPG7, PYM1, DDX18, SHANK2, LASP1, CASTOR3P, MCCC2, ACBD3, ACAP2, PTPRU, XPC, LRRC8A, HSF2, EPHA8, BHMT2, AFF1, SELENON, RNF185,
YAP1, TOM1, ATP6V0A1, FGFR1, ZC3H12A, CDK11B, GNA14, KIF5A, PKIB, GRK4, GOLGA4, RRP1, NWD1, LHX1, FMNL3, ABHD11, FZD1, ACBD5, TIMM23, MACROD1, WIF1, PCDHGC3, LRR1, CTTNBP2NL, PCBD2,
STXBP6, ATP6V1A, VPS4A, COQ8A, CD28, ARL4A, CLGN, LUZP1, SENP3, CDK5RAP2, RAD9B, NMU, WDR3, HSD17B7, JPH4, SEC24A, DUSP12, MED22, ABCA1, GAS2L1, RXRG, SELENOW, TOR1AIP2, NADK, RASSF1,
SNUPN, ALKBH4, TYK2, B3GALT6, SRSF3, PLEKHM2, TERF2, CDR2L, RAD51, ATP11A, ORC3, FETUB, UNC13A, HAGH, GMDS, ACYP2, DNAJC17, NDUFB8, RPLP2, CALM3, DVL3, SUN1, TAF4, ZFP90, FRY,
PACSIN1, GLRX2, RBM39, MVK, CDC14B, OXR1, TMEM170A, ELOVL4, CXXC1, SH3D19, TANC1, ANKRD16, SDAD1, ITGB3BP, POFUT1, ZFYVE21, PAPLN, NAA40, NUTF2, FLNC, MEIS2, CCDC117, CLINT1, KPNA2, SLC23A2,
OTOP2, TMEM33, GOLGA6A, GFER, CIAPIN1, ARL1, TSPAN18, ALG5, PPP1R3B, ARL13B, SMARCC1, CCNF, REEP6, VPS33A, PTPRK, TDRD1, MSH5, YPEL1, MRPL15, PPCDC, STXBP2, PGPEP1, HOPX, LIMD1, PPP2CA,
RPS23, RAP1GAP, RNF181, RASGRP3, CCDC50, C2CD2L, UCK1, LSM14B, GCAT, NSMCE1, PPIL1, TMEM106C, PLEK2, NFU1, ITGA6, MYO1C, KCTD9, TM9SF1, PPP1R16A, DEPDC7, CBX6, GRAMD2B, RBBP5, ADRA1B, BCLAF1,
FOSL1, TROAP, RPGRIP1L, ITFG1, DPP7, ETFB, KRT18, ARCN1, DLX4, CIB2, KCTD8, HLF, SLC39A9, PPFIBP1, STEAP1, OTOA, FGF18, PGD, ATP1A1, OSBPL11, LYSMD3, USP42, SSU72, LRP5, PIP4P2,
TNFAIP8, LBR, ABCD3, RCAN3, HNRNPC, GALNT18, ST3GAL5, RMI1, PIGQ, TMBIM1, SLC12A9, LRRC8D
